GO term: negative regulation of collateral sprouting
Species: Canis lupus familiaris
Database: Gene Ontology annotations
Description: Any process that stops, prevents, or reduces the frequency, rate or extent of collateral sprouting.
Identifier: GO:0048671
Synonyms: down regulation of collateral sprouting; down-regulation of collateral sprouting; downregulation of collateral sprouting
Parent terms: is a negative regulation of cell growth; is a negative regulation of developmental growth; is a regulation of collateral sprouting; is a negative regulation of axonogenesis
Regulates: negatively regulates collateral sprouting
Aspect: biological process
Evidence codes: IBA biological aspect of ancestor; IEA electronic annotation

Genes annotated directly (4):
- EPHA7 (EPH receptor A7): involved in, IEA
- PTPRS (protein tyrosine phosphatase receptor type S): involved in, IEA
- ULK2 (unc-51 like autophagy activating kinase 2): involved in, IBA; IEA
- ULK1 (unc-51 like autophagy activating kinase 1): involved in, IBA; IEA
